galactosylceramide metabolic process
Gallus gallus, Gene Ontology annotations

The chemical reactions and pathways involving galactosylceramides, any compound formed by the replacement of the glycosidic hydroxyl group of a cyclic form of galactose by a ceramide group.

Identifier: GO:0006681
Synonyms: galactosylceramide metabolism
Parent terms: is a glycosylceramide metabolic process; is a galactolipid metabolic process
Child terms with annotated genes: galactosylceramide biosynthetic process (3); galactosylceramide catabolic process (1)
Aspect: biological process
Evidence codes: IEA electronic annotation

Genes annotated directly (1):
- GAL3ST1 (galactose-3-O-sulfotransferase 1): involved in, IEA

Further genes annotated to more specific terms (3):
FA2H, GALC, UGT8L
